microRNA: hsa-let-7f-5p (part 2 of 4)
Species: Homo sapiens
Database: DIANA-TarBase v9

Targets supported by HITS-CLIP, continued:
GCA, GDA, GDAP1, GDPD1, GDPD5, GEMIN7, GEN1, GET1-SH3BGR, GET4, GFAP, GFM2, GFPT2, GFRA2, GGA2, GGCX, GGT7, GHR, GIGYF2, GIMAP4, GJA4, GJC2, GLB1, GLB1L2, GLCE, GLDN,
GLI3, GLIS3, GLP2R, GLRA1, GLRB, GLRX2, GLRX3, GLT8D1, GLUD2, GMCL1, GMDS, GMEB1, GNA14, GNA15, GNAO1, GNB2, GNB4, GNG4, GNPTAB, GOLGA1, GOLGA5, GOLGA7B, GOLPH3L, GOPC, GORASP1,
GOT1, GPATCH1, GPC5, GPD2, GPHRA, GPM6A, GPM6B, GPN1, GPNMB, GPR107, GPR12, GPR137C, GPR153, GPR158, GPR160, GPR161, GPR173, GPR37L1, GPR4, GPR75, GPR85, GPR88, GPRASP1, GPRASP3, GPRC5B,
GPS1, GPS2, GPSM1, GPX1, GPX3, GRAMD2B, GRAMD4, GRB7, GREB1, GREM2, GRHL1, GRIA1, GRIA2, GRIA3, GRID2, GRIN1, GRIN2A, GRIP2, GRK5, GRM1, GRM3, GRM5, GSKIP, GSS, GSTM3,
GSTZ1, GTF2H3, GTF2H5, GTF2IRD1, GTF3C3, GTPBP4, GTPBP8, GUCD1, GUCY1A2, GUF1, GYG2, GZF1, H1-3, H2AC25, H2AC6, H2AJ, H2BC10, H2BC17, H2BC21, H6PD, HABP4, HACD1, HACL2, HADH, HAGH,
HAND1, HAND2, HAP1, HAPLN1, HAPLN4, HARBI1, HARS1, HAS2, HAT1, HAUS1, HAUS2, HAUS4, HAX1, HBA1, HBA2, HBB, HCCS, HCN1, HDAC11, HDAC4, HDGFL3, HDHD3, HDX, HEATR6, HECA,
HECTD2, HECTD3, HECTD4, HECW1, HECW2, HEG1, HELZ, HEMK1, HENMT1, HEPACAM, HERC3, HERC4, HES1, HFM1, HHAT, HHIPL1, HIBADH, HID1, HIP1R, HIRIP3, HK2, HLA-DQB1, HLA-DQB2, HLF, HMCN1,
HMGB1, HMGCLL1, HMGN4, HMOX1, HMOX2, HNMT, HNRNPH3, HNRNPLL, HNRNPR, HOMEZ, HOOK3, HOXA5, HOXC11, HOXC5, HOXD8, HP1BP3, HPCAL4, HPS3, HPS5, HRH2, HS6ST2, HSD17B12, HSD17B13, HSF4, HSPB6,
HSPBAP1, HTD2, HTR1A, HTR1B, HTR2C, HTR3B, HTR5A, ICA1, ID1, ID3, IDH2, IFI6, IFITM10, IFNAR1, IFNAR2-IL10RB, IFRD2, IFT172, IFT54, IFT56, IFT70B, IFT81, IFT88, IGF1, IGFBP1, IGFBP4,
IGFBP5, IGSF11, IK, IKBKE, IKZF5, IL10RB, IL11RA, IL16, IL1R1, IL1RAP, IL1RAPL2, IL24, IL27RA, IL34, IL6, IL6ST, ILDR1, ILDR2, IMPA1, IMPACT, IMPDH1, INA, ING1, ING2, ING3,
INHBB, INO80B-WBP1, INPP1, INPP4A, INPP4B, INPP5A, INPP5J, INS-IGF2, INSM1, INSYN1, INTS10, INTS14, INTS5, INTS8, INTU, IPO13, IPO5, IPPK, IQCK, IQCN, IQGAP2, IRX3, IRX5, ISCA2, ISLR,
ISY1, ITCH, ITFG2, ITGA1, ITGA11, ITGA2, ITGA7, ITGB1BP1, ITGB2, ITIH2, ITIH3, ITIH5, ITPKB, ITPKC, ITSN1, JADE3, JAG1, JAGN1, JAM2, JAM3, JAZF1, JDP2, JMJD4, JMJD7, JPT2,
JTB, KANSL1L, KAT14, KAT8, KATNB1, KATNBL1, KBTBD11, KBTBD11-OT1, KBTBD3, KBTBD6, KCNA3, KCNA6, KCND3, KCNF1, KCNH7, KCNIP1, KCNJ10, KCNJ6, KCNJ9, KCNK9, KCNN2, KCNQ2, KCNQ3, KCNQ5, KCNS1,
KCNT1, KCTD12, KCTD15, KCTD16, KCTD8, KCTD9, KDM1A, KDM1B, KDM4C, KEAP1, KIAA0232, KIAA0319, KIAA0408, KIAA0825, KIAA1217, KIAA1549L, KIDINS220, KIF11, KIF13B, KIF14, KIF16B, KIF18A, KIF20B, KIF21A, KIF21B,
KIF26B, KIF27, KIF2B, KIF3A, KIF4A, KIF5C, KIF7, KIFAP3, KIN, KIRREL3, KITLG, KLC4, KLF11, KLF2, KLHDC1, KLHDC2, KLHL12, KLHL13, KLHL2, KLHL22, KLHL27, KLHL32, KLHL34, KLHL38, KLHL4,
KLHL6, KLHL8, KNDC1, KRCC1, KRIT1, KRT13, KRT18, KRT5, KYAT3, L1CAM, LAMA1, LAMA2, LAMTOR5, LANCL2, LANCL3, LAPTM5, LARP1B, LBX1, LCMT2, LCN2, LCORL, LDAF1, LDAH, LDB2, LDB3,
LDLRAD4, LEPR, LETMD1, LGALS12, LGALS8, LGMN, LHFPL2, LHFPL4, LHX2, LIG3, LIMCH1, LIMS2, LINGO2, LIPA, LIPE, LIPT2, LITAF, LLGL1, LMBRD1, LMBRD2, LMCD1, LMO2, LMO3, LMO7, LMTK1,
LNX1, LOC128125816, LOC128706666, LONRF2, LOX, LOXHD1, LOXL3, LOXL4, LPAR4, LPCAT2, LPCAT4, LRFN1, LRFN5, LRMDA, LRP1B, LRP2, LRP4, LRR1, LRRC14, LRRC17, LRRC2, LRRC24, LRRC3, LRRC34, LRRC39,
LRRC3B, LRRC4, LRRC49, LRRC4B, LRRC4C, LRRC7, LRRC75B, LRRN2, LRRTM4, LRTM2, LTB4R2, LTBP1, LTN1, LUC7L3, LUM, LURAP1L, LY6K, LY75, LYAR, LYG1, LYPD5, LYPD6, LYRM1, LYRM7, LZTFL1,
LZTS3, M6PR, MAB21L1, MAB21L3, MAD1L1, MADD, MAEA, MAF, MAFB, MAGED1, MAGEE1, MAGEH1, MAGEL2, MAGIX, MAGT1, MAL, MALL, MALRD1, MAMDC2, MAN1B1, MAN1C1, MANBAL, MAOA, MAP1A, MAP1LC3B,
MAP2K2, MAP2K6, MAP3K10, MAP3K11, MAP3K12, MAP7, MAPK10, MAPK14, MAPK1IP1L, MAPK8IP2, MAPK9, MAPRE2, MARCHF3, MARCHF8, MASP1, MAST4, MATCAP1, MATN2, MAU2, MBLAC2, MBOAT1, MBOAT2, MBTD1, MCAT, MCF2L,
MCF2L2, MCM9, MCMDC2, MCTS1, MCUR1, MDGA1, ME1, ME2, MEAF6, MECOM, MED12L, MED20, MED28, MED7, MEDAG, MEGF9, MEIS2, MEIS3, MEMO1, MERTK, METTL23, METTL25, METTL3, METTL6, METTL9,
MEX3B, MEX3D, MFAP3L, MGAT4C, MGAT5, MGAT5B, MGP, MICU1, MICU3, MID1, MIEF2, MIF4GD, MIMS2, MINAR1, MINDY1, MINDY3, MINPP1, MKKS, MKRN2, MKX, MLC1, MLLT11, MLLT3, MLPH, MLST8,
MME, MMP3, MMRN1, MMRN2, MN1, MNAT1, MOBP, MOCOS, MOCS3, MORN4, MOXD1, MPDZ, MPHOSPH9, MPLKIP, MPND, MPO, MPP7, MPST, MPZL1, MRAS, MRE11, MRFAP1L1, MRPL15, MRPL33, MRPL4,
MRPL44, MRPL45, MRPL53, MRPL57, MRPS16, MRPS25, MRPS30, MRPS5, MRS2, MSANTD3, MSANTD3-TMEFF1, MSH4, MSH5, MSH5-SAPCD1, MSRA, MSRB2, MSTO1, MSX2, MT1A, MT3, MTFMT, MTFP1, MTFR1L, MTHFR, MTIF2,
MTMR10, MTMR7, MTMR8, MTO1, MTRES1, MTURN, MTUS2, MTX2, MUC15, MUC16, MUC20, MUC6, MVP, MYCL, MYEF2, MYH11, MYH6, MYL7, MYL9, MYLK, MYNN, MYO15B, MYO18A, MYO1D, MYO5B,
MYO5C, MYO6, MYOC, MYOCD, MYOM1, MYOM2, MYORG, MYRF, MYRIP, MYT1L, N4BP2, N4BP3, NAA35, NAA80, NAALAD2, NADK, NADSYN1, NALCN, NALF1, NANP, NANS, NAP1L4, NAPEPLD, NASP, NAV1,
NBPF1, NCAM1, NCAM2, NCAPG2, NCDN, NCK1, NCKAP5, NCOA3, NCOA4, NCOA5, NDC80, NDE1, NDN, NDRG2, NDST2, NDST3, NDUFAF7, NDUFB5, NDUFB7, NDUFB9, NDUFS5, NDUFV1, NECAB1, NECTIN3, NEDD9,
NEFM, NEGR1, NEIL3, NEK10, NEK3, NEK6, NELFB, NEMP2, NEU1, NEURL1B, NEUROD6, NEXMIF, NFASC, NFATC2IP, NFE2L2, NFKB1, NFKBIZ, NFRKB, NFXL1, NFYA, NGEF, NICN1, NID2, NIFK, NIPSNAP2,
NIPSNAP3A, NISCH, NKAIN2, NKIRAS1, NKPD1, NKX3-2, NLGN4Y, NME1, NMNAT2, NNAT, NOAZFP, NOD1, NOL10, NOL3, NOL4, NOMO2, NOMO3, NONO, NOP9, NOS1, NOTCH2NLB, NOVA1, NOVA2, NPDC1, NPHP3-ACAD11,
NPIPA7, NPIPB15, NPNT, NPTX1, NPTXR, NR0B1, NR1H2, NR2C1, NR2F1, NR2F6, NR3C2, NRAP, NRBF2, NRBP1, NRCAM, NRG3, NRROS, NRXN2, NRXN3, NSL1, NSUN4, NSUN5, NSUN7, NT5C1A, NT5DC2,
NT5DC3, NTM, NTN3, NTRK2, NTRK3, NUAK1, NUDT11, NUDT12, NUDT16, NUDT19, NUDT2, NUP107, NUP210L, NUP35, NUP43, NWD2, NXPE3, NXPH1, NXPH3, NXPH4, NXT2, NYAP2, OAT, OAZ2, OBSCN,
OCLN, OCRL, ODF2, OGDHL, OGN, OIP5, OLFM2, OLFM4, OLFML2A, OLIG1, OLIG2, OPALIN, OPCML, OPHN1, OPRM1, OR10H2, OR2L3, ORMDL1, OSBPL10, OSBPL1A, OSBPL9, OSGEPL1, OSGIN2, OSMR, OST4,
OSTF1, OTOGL, OTUD7A, OTULINL, OTX1, OVCA2, P2RY12, P2RY13, P2RY14, P3H3, P4HTM, PABIR2, PABPC3, PABPC4L, PACC1, PACS2, PACSIN1, PACSIN2, PADI2, PAK3, PAK5, PAK6, PALM, PAN3, PANX1,
PANX2, PAPSS2, PARG, PARM1, PARP4, PARVA, PARVG, PATJ, PATZ1, PAX2, PAX6, PAXIP1, PBRM1, PC, PCDH11X, PCDH11Y, PCDH17, PCDH19, PCDH20, PCDH8, PCDHA1, PCDHA10, PCDHA11, PCDHA12, PCDHA13,
PCDHA2, PCDHA3, PCDHA5, PCDHA6, PCDHA7, PCDHA8, PCDHA9, PCDHAC1, PCDHAC2, PCDHB13, PCDHGA5, PCDHGA6, PCDHGA7, PCDHGA9, PCDHGC5, PCLO, PCNP, PCNT, PCSK1, PCSK2, PCYOX1L, PCYT1B, PCYT2, PDCD10, PDCD1LG2,
PDCD2, PDE10A, PDE1A, PDE2A, PDE7B, PDE8B, PDF, PDGFA, PDGFC, PDGFRA, PDIA5, PDK3, PDLIM3, PDPK1, PDS5B, PDZD2, PEAK1, PECAM1, PEG3, PELI2, PELO, PEX14, PEX19, PEX2, PEX3,
PEX5L, PFAS, PFDN1, PFDN5, PFKFB1, PFKP, PGAM2, PGAP1, PGAP3, PGBD4, PGM1, PGM2, PGP, PGPEP1, PGR, PHACTR1, PHACTR3, PHB1, PHC2, PHF1, PHF13, PHF2, PHF21B, PHGDH, PHKA1,
PHKA2, PHKB, PHKG1, PHLDA3, PHTF1, PHTF2, PHYH, PHYHIP, PHYHIPL, PI16, PI4K2A, PI4K2B, PIANP, PIBF1, PIERCE2, PIEZO2, PIGG, PIGV, PIGY, PIK3R1, PIK3R2, PIK3R4, PIP4K2B, PIP4P2, PIR,
PJA1, PKNOX2, PKP3, PLA2G1B, PLA2G4B, PLA2G6, PLA2R1, PLAA, PLAT, PLAUR, PLBD1, PLCD1, PLCE1, PLCL1, PLCXD3, PLEKHA6, PLEKHG1, PLEKHG3, PLEKHG4, PLEKHH1, PLEKHM3, PLIN2, PLIN3, PLK4, PLP1,
PLPPR2, PLPPR4, PLPPR5, PLTP, PLXDC2, PLXNA2, PLXNA4, PLXNC1, PMEPA1, PMP2, PMS1, PNMA8A, PNPLA7, PNPT1, PNRC2, POC1B, PODN, PODNL1, POFUT3, POGK, POGLUT1, POLA1, POLB, POLD1, POLG2,
POLGARF, POLR1E, POLR2E, POLR2J3, POLR3D, POLR3H, POMK, POPDC1, PORCN, POTEF, POTEM, POU2F3, PPARA, PPARG, PPFIA2, PPFIBP1, PPHLN1, PPID, PPIG, PPIL4, PPIP5K2, PPM1A, PPM1L, PPP1R10, PPP1R13B,
PPP1R13L, PPP1R26, PPP1R3B, PPP1R7, PPP2CB, PPP2R2B, PPP2R3A, PPP2R5E, PPP3CB, PPP4R1, PPP4R4, PPT2-EGFL8, PPWD1, PRDM10, PRDM15, PRDM5, PRDX3, PRELP, PREP, PREX1, PRG4, PRICKLE2, PRICKLE3, PRIM1, PRIM2,
PRIMA1, PRKAG1, PRKCB, PRKCQ, PRKD3, PRLR, PRMT2, PRMT3, PROKR2, PROSER2, PROSER3, PROX1, PRPF19, PRPF39, PRPF40A, PRPF6, PRRC2B, PRRG3, PRRT2, PRRX1, PRSS1, PRUNE2, PRXL2A, PSD, PSD2,
PSD4, PSMA1, PSMC3IP, PSMD1, PSMD10, PSMD14, PSMD8, PSMG2, PTCD2, PTCHD1, PTDSS2, PTER, PTGES, PTGES3, PTGES3L-AARSD1, PTGIR, PTGS1, PTK2B, PTK6, PTP4A1, PTPDC1, PTPN18, PTPN5, PTPRA, PTPRB,
PTPRD, PTPRE, PTPRN2, PTPRO, PTPRR, PTPRT, PTPRZ1, PTRHD1, PTX3, PUS1, PXDN, PYGL, PYGM, PYURF, QNG1, QTMAN, R3HCC1L, RAB11FIP3, RAB23, RAB37, RAB3C, RAB40B, RAB4B-EGLN2, RAB6B, RABGAP1,
RAC3, RAD17, RAD18, RAD23A, RAD50, RAD54L, RAI14, RALA, RALGPS1, RAMAC, RAMACL, RAMP1, RANBP3L, RANGAP1, RAP2B, RAPGEF4, RASA4, RASAL1, RASD1, RASEF, RASGEF1C, RASGRF1, RASGRP2, RASIP1, RASSF1,
RASSF7, RAVER2, RBBP6, RBFOX1, RBFOX3, RBM17, RBM27-POU4F3, RBM5, RBM6, RBPMS2, RBX1, RCAN2, RCAN3, RCBTB1, RCBTB2, RCCD1, RDH11, RDH14, RECQL5, REEP1, REG1A, REG3A, REG3G, RELCH, RELN,
REPS2, RER1, RETREG1, REXO5, RFC2, RFC4, RFPL2, RFTN2, RFX3, RFX4, RFXANK, RGCC, RGMB, RGPD1, RGS4, RGS7, RGS7BP, RHNO1, RHOD, RHOQ, RHOU, RHPN1, RHPN2, RIMBP2, RIMBP3C,
RIMS1, RIMS3, RINT1, RIOK1, RIOX2, RIPK3, RITA1, RLIM, RMND5A, RNASEK, RNASET2, RNF125, RNF130, RNF14, RNF141, RNF144A, RNF145, RNF152, RNF157, RNF175, RNF180, RNF182, RNF2, RNF207, RNF216,
RNF24, RNF8, RNGTT, RNH1, ROBO1, ROBO2, ROBO4, ROCK1, ROPN1B, RP2, RP9, RPAP3, RPE, RPH3A, RPL17-C18orf32, RPL22L1, RPL26L1, RPL27, RPL29, RPL34, RPL37, RPL7L1, RPS10, RPS10-NUDT3, RPS6KA1,
RPS6KA5, RPS6KA6, RPS6KL1, RRAGB, RRAGC, RRP1B, RRP8, RSAD2, RSPRY1, RTEL1, RTEL1-TNFRSF6B, RTF1, RTKN2, RTL8B, RTL8C, RTN4IP1, RTN4RL1, RTRAF, RUFY1, RUMY2, RUMY4, RUNDC3B, RUNX1T1, RUNX2, RUSC2,
RUVBL1, RUVBL2, RWDD2A, RWDD2B, RWDD3, RWDD4, RXYLT1, RYR1, RYR2, S100A10, S100A8, S1PR2, SAAL1, SALL2, SAMD10, SAMD12, SAMD8, SAMHD1, SAP30L, SAR1B, SARNP, SART3, SASH1, SATB1, SAXO6,
SCAMP1, SCAPER, SCD5, SCFD2, SCG2, SCG3, SCGB2A1, SCGB2B2, SCHIP1, SCN2A, SCN2B, SCN3B, SCN4B, SCN5A, SCN8A, SCN9A, SCNN1G, SCOC, SCRN3, SCRT2, SCUBE1, SDC1, SDK2, SDR16C5, SDS,
SEC14L2, SEC14L5, SEC22A, SEC23A, SEC24D, SELENBP1, SEMA3B, SEMA3C, SEMA3G, SEMA4B, SEMA5B, SEMA6D, SENP1, SENP6, SENP7, SENP8, SEPHS2, SEPT5-GP1BB, SEPTIN5, SEPTIN6, SEPTIN7, SEPTIN9, SERINC2, SERPINA1, SERPINA3,
SERPINB1, SERPINE1, SERPINE2, SERPINF1, SERPINI1, SERTAD4, SETD3, SETD6, SEZ6, SEZ6L, SEZ6L2, SF3B2, SF3B5, SFMBT1, SFMBT2, SFRP1, SFXN2, SFXN5, SGCB, SGIP1, SGMS2, SGSM1, SGSM2, SH2D3C, SH2D4A,
SH3BGR, SH3BGRL, SH3GL3, SH3KBP1, SH3PXD2B, SH3TC2, SHANK1, SHCBP1, SHH, SHISA2, SHISA4, SHISA9, SHPRH, SHTN1, SIAH3, SIDT1, SIL1, SIM1, SIN3B, SIPA1L2, SIRAL2, SIRPB1, SIRT1, SIRT2, SIX4,
SIX5, SKIC8, SKP1, SLAIN1, SLC10A3, SLC12A5, SLC12A6, SLC12A8, SLC15A2, SLC16A12, SLC16A14, SLC16A2, SLC16A8, SLC17A4, SLC17A6, SLC17A7, SLC17A9, SLC18B1, SLC1A2, SLC1A4, SLC20A2, SLC22A5, SLC24A2, SLC24A3, SLC25A15,
SLC25A16, SLC25A18, SLC25A39, SLC25A40, SLC25A43, SLC27A1, SLC29A4, SLC2A12, SLC2A14, SLC2A6, SLC2A8, SLC30A4, SLC32A1, SLC33A1, SLC35A3, SLC35B4, SLC35D2-HSD17B3, SLC35D4, SLC35F1, SLC35G2, SLC38A11, SLC38A3, SLC38A4, SLC38A6, SLC38A9,
SLC39A4, SLC40A1, SLC41A3, SLC45A1, SLC4A10, SLC4A3, SLC4A5, SLC4A8, SLC5A1, SLC5A5, SLC60A1, SLC67A1, SLC67A2, SLC6A1, SLC6A11, SLC6A14, SLC6A3, SLC6A4, SLC6A7, SLC7A14, SLC7A2, SLC7A8, SLC8A1, SLC8A2, SLC9A2,
SLC9A7, SLC9A8, SLCO1A2, SLCO1C1, SLF1, SLFN5, SLIT2, SLIT3, SLITRK2, SLITRK3, SLITRK4, SLITRK6, SMAD2, SMARCAL1, SMARCB1, SMARCD3, SMC6, SMIM1, SMIM3, SMIM45, SMIM7, SMN1, SMN2, SMPD2, SMYD1,
SMYD4, SNAP47, SNAP91, SNAPC3, SNAPC4, SNED1, SNRNP27, SNURF, SNX10, SNX14, SNX16, SNX17, SNX18, SNX19, SNX21, SNX24, SNX27, SNX29, SOBP, SOD2, SORCS1, SORCS3, SOS2, SOWAHA, SOX2,
SOX21, SOX6, SPARC, SPATA6L, SPATA7, SPATS2L, SPDL1, SPECC1L, SPECC1L-ADORA2A, SPEG, SPHKAP, SPIDR, SPOCK1, SPON2, SPPL2A, SPRED3, SPRTN, SPTBN2, SPTBN4, SPTLC1, SQLE, SRC, SRCIN1, SRD5A3, SREK1IP1,
SRGAP3, SRL, SRP54, SRPRB, SRPX2, SRRM4, SRSF12, SRSF3, SSBP1, SSBP2, SSBP4, SSC5D, SSTR2, SSTR3, ST18, ST20-MTHFS, ST3GAL2, ST6GAL1, ST6GAL2, ST7L, ST8SIA2, ST8SIA3, ST8SIA4, ST8SIA6, STAB1,
STAC, STAG1, STAM, STAMBPL1, STARD3NL, STARD8, STC1, STEEP1, STIL, STK10, STK17B, STK31, STK35, STMN2, STMN4, STRA6, STRBP, STX16-NPEPL1, STX1B, STX2, STX7, STXBP1, STXBP2, STXBP5L, STXBP6,
STYXL2, SUCLG1, SULF1, SULT1C4, SULT2B1, SUMO1, SUN1, SUPT7L, SUSD1, SUSD4, SUSD6, SUV39H1, SV2B, SVEP1, SVIL, SVOP, SWAP70, SYBU, SYCP2, SYN1, SYN2, SYN3, SYNE2, SYNGR1, SYNJ1,
SYNM, SYNPO2, SYNPO2L, SYT1, SYT11, SYT13, SYT14, SYT16, SYT2, SYTL1, SYTL2, SYTL5, TADA1, TADA2A, TAF1, TAF3, TAF5, TAF6, TANGO6, TANK, TAPT1, TARS1, TBC1D1, TBC1D10A, TBC1D12,
TBC1D15, TBC1D17, TBC1D19, TBC1D24, TBC1D30, TBC1D31, TBC1D7, TBC1D9, TBCB, TBCEL, TBK1, TBL1X, TBL3, TBX5, TC2N, TCAF1, TCAF2, TCAP, TCEA1, TCEA3, TCEAL4, TCEAL9, TCF25, TCFL5, TCP11L1,
TDRD1, TDRD6, TDRD7, TDRKH, TECPR1, TECRL, TEFM, TEK, TENM1, TENT5C, TERF1, TESPA1, TEX14, TEX26, TF, TFAM, TFDP2, TFF1, TFF2, TGDS, TGIF2-RAB5IF, TGM1, THADA, THAP11, THBS2,
THEM4, THNSL1, THRB, THSD1, THSD7A, THSD7B, THSD8, THUMPD1, THUMPD3, THY1, THYN1, TIA1, TIAM1, TIAM2, TICAM1, TIGD1, TIGD7, TIMCC, TIMELESS, TIMP3, TINAGL1, TLCD2, TLCD3B, TLCD4-RWDD3, TLCD5,
TLE1, TLNRD1, TLR2, TLR3, TLR4, TM2D1, TM4SF1, TM4SF4, TMBIM4, TMC4, TMC7, TMCC2, TMCC3, TMED9, TMEFF2, TMEM100, TMEM107, TMEM108, TMEM116, TMEM117, TMEM120B, TMEM121B, TMEM126A, TMEM126B, TMEM130,
TMEM132B, TMEM132C, TMEM132D, TMEM144, TMEM170A, TMEM170B, TMEM175, TMEM176B, TMEM185B, TMEM196, TMEM198, TMEM200A, TMEM205, TMEM231, TMEM237, TMEM240, TMEM250, TMEM263, TMEM265, TMEM278, TMEM35B, TMEM47, TMEM51, TMEM54, TMEM65,
TMEM80, TMEM87B, TMOD1, TMT1A, TMT1B, TMX4, TNC, TNFAIP2, TNFRSF11B, TNFSF12-TNFSF13, TNFSF15, TNK2, TNNC1, TNNI3, TNR, TNS2, TOE1, TOM1, TOMM6, TONSL, TOP3A, TOP6BL, TOPORS, TOR4A, TP53BP1,
TP53BP2, TP53RK, TPCN2, TPK1, TPP2, TPPP3, TPRG1L, TPTEP2-CSNK1E, TRAF3IP2, TRAPPC11, TRAPPC13, TRAPPC14, TRAPPC3, TRERF1, TRHDE, TRIB2, TRIM16, TRIM3, TRIM37, TRIM39, TRIM54, TRIM59-IFT80, TRIM60, TRIM67, TRIM8,
TRIP10, TRMO, TRMT1, TRMT10B, TRMT9B, TRNT1, TRPM4, TRPM7, TRPS1, TRPV2, TRPV5, TSEN2, TSFM, TSG101, TSLIG2, TSPAN11, TSPAN13, TSPAN15, TSPAN18, TSPAN2, TSPAN5, TSPAN7, TSPAN9, TSPYL4, TSTD2,
TTBK1, TTC1, TTC13, TTC19, TTLL12, TTLL7, TTN, TTPAL, TTR, TTYH2, TUBA3C, TUBA8, TUBB1, TUBB2A, TUBB3, TUBB6, TUBD1, TUBE1, TUBGCP6, TUSC1, TVP23B, TWIST2, TXK, TXN2, TXNDC17,
TXNDC9, TYSND1, TYW3, UACA, UBA7, UBAC1, UBALD1, UBE2A, UBE2E1, UBE2J2, UBE2L3, UBE2QL1, UBE2V1, UBE4B, UBL5, UBR2, UBTF, UBXN4, UBXN6, UCP2, UGDH, UGT8, UIMC1, ULK2, UNC119,
UNC13A, UNC13C, UNC45A, UNC5A, UNC5B, UNC5C, UNC79, UNC80, UNG, UNKL, UPF1, UPF3A, UQCC1, UQCRB, UROS, USP19, USP22, USP25, USP35, USP40, USP45, USP48, USP49, USP8, USP9Y,
UST, UTP14C, UTP18, UTP23, UVSSA, UXS1, VAMP2, VAMP3, VAMP4, VAMP5, VASH1, VAV3, VCAM1, VCAN, VCP, VCPIP1, VCPKMT, VDAC1, VEGFC, VIPR1, VIPR2, VKORC1L1, VLDLR, VPS16, VPS28,
VPS35L, VPS37A, VSIG4, VSTM2L, VSTM5, VTI1B, VWA7, VWA8, VWF, VXN, WARS2, WASHC2A, WASHC2C, WASHC3, WDHD1, WDR17, WDR18, WDR20, WDR3, WDR44, WDR45, WDR5, WDR54, WDR7, WDR73,
WDR75, WDR76, WDR90, WDR91, WHAMM, WIPF1, WLS, WNK2, WNK3, WRN, WRNIP1, WWOX, WWTR1, XIRP1, XIRP2, XKR4, XKR8, XKRX, XPA, XXYLT1, XYLT1, YARS1, YBX3, YEATS4, YIPF4,
YIPF5, YPEL2, YPEL3, YTHDC2, YWHAH, YY1AP1, ZBED1, ZBED8, ZBTB12, ZBTB14, ZBTB16, ZBTB22, ZBTB42, ZBTB43, ZBTB46, ZBTB7C, ZBTB8A, ZBTB9, ZC3H10, ZC3H12B, ZC3H14, ZC3H15, ZC3H6, ZCCHC17, ZDBF2,
ZDHHC1, ZDHHC13, ZDHHC16, ZDHHC22, ZDHHC6, ZDHHC8, ZFAND4, ZFAT, ZFP1, ZFP2, ZFP28, ZFP92, ZFPL1, ZFTA, ZFY, ZFYVE16, ZFYVE19, ZFYVE28, ZFYVE9, ZHX1, ZHX1-C8orf76, ZIC3, ZKSCAN2, ZMAT1, ZMIZ2,
ZNF10, ZNF114, ZNF132, ZNF154, ZNF16, ZNF160, ZNF180, ZNF182, ZNF189, ZNF2, ZNF221, ZNF234, ZNF25, ZNF26, ZNF276, ZNF280C, ZNF280D, ZNF283, ZNF287, ZNF3, ZNF324B, ZNF326, ZNF329, ZNF334, ZNF337,
ZNF34, ZNF343, ZNF35, ZNF354A, ZNF354C, ZNF358, ZNF383, ZNF407, ZNF415, ZNF416, ZNF419, ZNF420, ZNF423, ZNF433, ZNF461, ZNF468, ZNF48, ZNF492, ZNF497, ZNF500, ZNF506, ZNF510, ZNF521, ZNF527, ZNF528,
ZNF540, ZNF568, ZNF57, ZNF581, ZNF583, ZNF619, ZNF624, ZNF652, ZNF662, ZNF667, ZNF670, ZNF680, ZNF696, ZNF70, ZNF708, ZNF71, ZNF713, ZNF721, ZNF732, ZNF736, ZNF74, ZNF76, ZNF765, ZNF784, ZNF793,
ZNF808, ZNF823, ZNF831, ZNF839, ZNF84, ZNF860, ZNF879, ZNHIT6, ZNRD2, ZPR1, ZRANB2, ZRANB3, ZSCAN21, ZSCAN26, ZSCAN29, ZYX

Targets supported by HITS-CLIP, Luciferase Reporter Assay (1):
CCL7

Targets supported by HITS-CLIP, Luciferase Reporter Assay, PAR-CLIP (2):
ELF4, KRAS

Targets supported by HITS-CLIP, Luciferase Reporter Assay, PAR-CLIP, qCLASH (1):
- SOCS3 (suppressor of cytokine signaling 3)

Targets supported by HITS-CLIP, Luciferase Reporter Assay, PAR-CLIP, qCLASH, qPCR (1):
- CCND1 (cyclin D1)

Targets supported by HITS-CLIP, PAR-CLIP (2828):
AAAS, AAR2, AARS1, AATF, ABCA1, ABCA12, ABCB10, ABCC1, ABCC10, ABCC2, ABCC5, ABCE1, ABCG4, ABHD14B, ABHD17C, ABHD2, ABI2, ABLIM1, ACACA, ACAD9, ACE, ACIN1, ACSL3, ACSL5, ACTA1,
ACTB, ACTG1, ACTL6A, ACTR3, ACTR5, ACVR1C, ACVR2A, ACVR2B, ADAM10, ADAM9, ADAMTS1, ADAMTS6, ADAR, ADCY1, ADCY6, ADGRB2, ADGRG1, ADGRL1, ADGRL2, ADGRV1, ADIPOR1, ADIPOR2, ADK, ADNP2, ADRB1,
ADRM1, AEBP2, AEN, AFF4, AFG2A, AFTPH, AGAP1, AGO1, AGPAT1, AGPAT3, AGRN, AGTPBP1, AHDC1, AHNAK, AIF1L, AIFM2, AIMP1, AIP, AKAP11, AKAP12, AKAP13, AKAP8, AKIRIN1, AKNA, AKT1,
AKT2, ALAD, ALDH18A1, ALDH1A3, ALG10B, ALKBH1, ALPK3, ALPL, AMER1, AMIGO1, AMMECR1L, AMPD2, AMZ2, ANAPC13, ANGEL1, ANKFY1, ANKH, ANKIB1, ANKRD11, ANKRD12, ANKRD44, ANKRD46, ANKRD49, ANKRD50, ANKRD9,
ANKS1B, ANKZF1, ANO10, ANO6, ANO8, ANPEP, ANXA1, ANXA11, ANXA7, AOC2, AP1B1, AP1G1, AP1S1, AP2A2, AP2B1, AP2M1, AP3D1, AP3M1, AP3S2, AP4B1, AP4E1, AP5B1, APBB2, APC, APH1A,
APLP2, APOBEC3F, APOL1, APOO, APOOL, AQR, AR, ARAF, ARAP1, AREG, ARF1, ARF3, ARF6, ARFIP2, ARGLU1, ARHGAP1, ARHGAP11A, ARHGAP12, ARHGAP17, ARHGAP21, ARHGAP26, ARHGAP27, ARHGAP29, ARHGAP31, ARHGAP32,
ARHGAP39, ARHGEF1, ARHGEF18, ARHGEF26, ARID1A, ARID1B, ARIH2, ARK2C, ARL14EP, ARL5A, ARL6IP5, ARMH3, ARPC2, ARPIN, ARRB1, ARRB2, ARSJ, ARTN, ASAH1, ASAP1, ASB6, ASCC3, ASH1L, ASH2L, ASNS,
ASPH, ASTN2, ATF2, ATF3, ATF5, ATF6, ATF7, ATF7IP, ATG12, ATG14, ATG2A, ATG2B, ATG4B, ATN1, ATOSB, ATP10A, ATP11A, ATP1A3, ATP2B1, ATP2B2, ATP5F1A, ATP5PO, ATP6V1A, ATP6V1B2, ATP9A,
ATXN1L, ATXN2, ATXN7L3, AUP1, AURKA, AVPI1, AXIN2, B3GALNT1, B3GAT3, B3GNT2, B3GNT7, B4GALNT1, B4GALT2, B4GAT1, BABAM2, BACE2, BACH2, BAG1, BAG4, BAG5, BAG6, BAHCC1, BAHD1, BANP, BAZ1B,
BAZ2B, BBS10, BBX, BCAM, BCAP29, BCL10, BCL7A, BCL9, BCL9L, BCLAF1, BCOR, BCS1L, BECN1, BEND4, BEX4, BFAR, BICD2, BICRA, BICRAL, BIRC2, BIRC3, BIVM-ERCC5, BLOC1S1, BLOC1S2, BLOC1S4,
BLTP1, BLVRB, BMI1, BMP2, BMP2K, BMP4, BRAP, BRD1, BRD10, BRD2, BRD3, BRD4, BRD7, BRD8, BRI3BP, BRIX1, BRMS1L, BROX, BRWD1, BSDC1, BTAF1, BTBD7, BTG3, BUD23, BZW2,
C11orf24, C11orf68, C16orf46, C18orf32, C19orf47, C19orf53, C1orf159, C1orf198, C1orf226, C3orf52, C6orf136, C6orf62, C6orf89, C9orf40, CACHD1, CACNA1H, CACNA2D2, CADPS, CALCOCO2, CALCRL, CALM1, CALU, CAMK2N1, CAMSAP2, CAMTA2,
CANT1, CAP1, CAPN1, CAPN15, CAPRIN2, CARF, CARNMT1, CASKIN2, CASP3, CASZ1, CBFA2T3, CBLL1, CBX2, CCAR1, CCAR2, CCDC117, CCDC127, CCDC47, CCDC51, CCDC6, CCDC85C, CCDC88C, CCDC91, CCDC97, CCNB2,
CCND2, CCNE2, CCNH, CCNI, CCNK, CCNL1, CCNT2, CCNY, CCP110, CCSAP, CCSER1, CCSER2, CCT6A, CCT8, CD164, CD24, CD2AP, CD47, CD59, CD63, CD68, CD81, CDC16, CDC20, CDC34,
CDC40, CDC42BPB, CDC42EP4, CDC42SE1, CDC42SE2, CDC73, CDCA2, CDCA4, CDH1, CDH18, CDH3, CDH4, CDK1, CDK19, CDK4, CDK5R1, CDK5RAP1, CDK9, CDKAL1, CDKN1A, CDS1, CDS2, CDYL, CECR2, CELF1,
CELF2, CELSR1, CELSR3, CEMIP, CEMIP2, CENPF, CENPK, CEP120, CEP126, CEP128, CEP135, CEP164, CEP170B, CEP192, CEP295, CEP350, CEP44, CEP55, CEP57L1, CEP63, CEP83, CEP85L, CERCAM, CERK, CERS2,
CERS6, CFAP263, CFAP97, CFLAR, CGGBP1, CGN, CHCHD1, CHD2, CHD5, CHD9, CHEK1, CHEK2, CHM, CHP1, CHPT1, CHST15, CHST3, CHTF8, CHTOP, CHUK, CIAO2A, CIB1, CILK1, CIPC, CISD2,
CIZ1, CKAP5, CLASP1, CLCN3, CLCN5, CLINT1, CLIP1, CLK1, CLMN, CLP1, CLPB, CLSTN1, CLSTN3, CLU, CLUH, CMTM8, CMTR1, CMYA5, CNKSR3, CNNM3, CNOT1, CNOT12, CNOT3, CNOT4, CNOT6,
CNOT6L, CNOT7, CNOT9, CNP, CNPPD1, CNST, CNTLN, COA1, COASY, COG4, COG5, COL18A1, COL3A1, COL6A1, COMMD4, COPB1, COPS2, COPS6, COPS7B, COPZ1, CORO1C, CORO7, COX6A1, CPA4, CPD,
CPEB3, CPEB4, CPNE1, CPNE2, CPNE8, CPOX, CPT1A, CPT1C, CRAMP1, CREB3L4, CRIP2, CRISPLD2, CRKL, CRTAP, CRTC1, CRTC2, CRTC3, CS, CSDE1, CSE1L, CSF1, CSK, CSMD1, CSNK1A1, CSNK1G1,
CSNK2A1, CSNK2A2, CSPG4, CSRNP1, CSRNP2, CSRNP3, CST3, CSTF1, CSTF2T, CTBP1, CTC1, CTCF, CTDSPL, CTDSPL2, CTNNAL1, CTNNB1, CTNND1, CTNND2, CTNS, CTPS2, CTSB, CTSF, CTTNBP2NL, CUL2, CUL3,
CUL4B, CUL5, CUX1, CWC27, CXCL16, CXXC1, CYB561, CYB5D1, CYB5R4, CYCS, CYFIP1, CYFIP2, CYP51A1, CYRIB, DAAM1, DAB2IP, DAG1, DAPK3, DAXX, DAZAP1, DBT, DCAF1, DCAF15, DCAF7, DCAKD,
DCBLD1, DCC, DCHS1, DCK, DCLRE1A, DCLRE1B, DCP1A, DCPH1, DDAH1, DDB1, DDHD1, DDR1, DDR2, DDX39B, DDX3X, DDX42, DDX49, DDX6, DEDD, DEF6, DEGS1, DENND1A, DENND2B, DENND2C, DENND4A,
DENND4B, DENND4C, DENND5A, DENND5B, DENR, DEPDC1, DEPDC5, DESI1, DGCR2, DGKD, DHCR7, DHRS7, DHRS7B, DHTKD1, DHX30, DHX33, DHX34, DHX58, DHX8, DHX9, DIAPH1, DIAPH3, DICER1, DIPK1B, DIRAS1,
DIS3L, DLGAP1, DLGAP4, DMTF1, DMTN, DMXL2, DNA2, DNAJA2, DNAJB1, DNAJB12, DNAJB14, DNAJB6, DNAJC1, DNAJC13, DNAJC16, DNAJC27, DNAJC5, DNMBP, DNMT3A, DNTTIP2, DOCK5, DOCK6, DOK3, DOK4, DOP1A,
DORIP1, DPAGT1, DPP8, DPP9, DPYSL2, DPYSL5, DROSHA, DSEL, DSG2, DSP, DSTYK, DTD1, DTX1, DTX2, DUSP11, DUSP12, DUSP16, DUSP18, DUSP2, DUSP3, DUSP4, DUSP7, DUSP8, DYNLL2, DYRK1A,
DYRK1B, E2F2, E2F6, EBF1, ECD, EDARADD, EDC4, EDEM2, EEF1A1, EEF2KMT, EFL1, EFNB1, EFR3B, EGR3, EHD1, EHD4, EHF, EHMT2, EI24, EID1, EID2, EIF1AD, EIF1B, EIF2A, EIF2B1,
EIF2S2, EIF3E, EIF3K, EIF3M, EIF4A1, EIF4A3, EIF4ENIF1, EIF4G1, EIF5A, EIF5A2, ELAC2, ELAVL1, ELF1, ELF3, ELFN2, ELK3, ELK4, ELL3, ELOA, ELOVL1, ELOVL4, ELOVL5, ELOVL6, ELP5, EMC1,
EMC6, ENAH, ENC1, ENDOV, ENO1, ENSA, ENSG00000173867, ENSG00000198211, ENSG00000241489, ENSG00000249590, ENSG00000260272, ENSG00000268533, ENSG00000284292, ENTPD5, ENTPD6, EP400, EPB41, EPB41L1, EPC1, EPC2, EPHA1, EPHA5, EPM2AIP1, EPN1, EPN2,
ERBB2, ERBB3, ERBIN, ERC1, ERCC3, ERF, ERG28, ERGIC1, ERI2, ERI3, ERN1, ERP44, ESPL1, ESRP1, ESRP2, ESRRA, ESS2, ESYT1, ETFDH, ETNK1, ETV3, EVPL, EXO1, EXPH5, EXT2,
EXTL2, EXTL3, EYA3, EZH1, EZH2, F2RL1, FA2H, FADS3, FAM107B, FAM114A1, FAM117B, FAM133B, FAM135A, FAM149B1, FAM168A, FAM171A2, FAM193A, FAM193B, FAM216A, FAM222B, FAM241A, FAM32A, FAM43A, FAM53B, FANCD2,
FANCL, FANCM, FAR1, FARP1, FARSA, FARSB, FASN, FASTKD4, FAT1, FAT3, FAT4, FAXC, FBH1, FBLN1, FBN2, FBXL16, FBXL18, FBXL19, FBXL20, FBXO25, FBXO31, FBXO38, FBXO42, FBXO45, FBXO46,
FBXO5, FBXO8, FBXW11, FBXW2, FBXW5, FBXW7, FCF1, FER, FERMT2, FGFR4, FGFRL1, FGGY, FH, FHOD1, FITM2, FKBP4, FKBP8, FKTN, FLCN, FLNB, FLRT2, FLT4, FMNL3, FMR1, FNBP4
